Organism: Homo sapiens
Source: Harmonizome dataset DisGeNET Gene-Disease Associations
Set type: disease
Association: gene-disease associations curated from genetic association studies
Measurement: genetic association by data aggregation from genome-wide association and other genetic association studies

Genes (19):
- ABHD12 (abhydrolase domain containing 12, lysophospholipase)
- ALDH18A1 (aldehyde dehydrogenase 18 family member A1)
- ATP1A3 (ATPase Na+/K+ transporting subunit alpha 3)
- BIVM-ERCC5 (BIVM-ERCC5 readthrough)
- CUL4B (cullin 4B)
- DNM2 (dynamin 2)
- DYNC1H1 (dynein cytoplasmic 1 heavy chain 1)
- ERCC5 (ERCC excision repair 5, endonuclease)
- ERCC8 (ERCC excision repair 8, CSA ubiquitin ligase complex subunit)
- FBLN5 (fibulin 5)
- FGD4 (FYVE, RhoGEF and PH domain containing 4)
- FGFR1 (fibroblast growth factor receptor 1)
- GJB1 (gap junction protein beta 1)
- MPZ (myelin protein zero)
- MTMR2 (myotubularin related protein 2)
- NEFL (neurofilament light chain)
- PMP22 (peripheral myelin protein 22)
- PTPRQ (protein tyrosine phosphatase receptor type Q)
- TWNK (twinkle mtDNA helicase)

Gene set: Congenital Pes Cavus
Link: https://www.disgenet.org/browser/0/1/0/C0728829
